Regulator: Nr2c1 (nuclear receptor subfamily 2, group C, member 1)
Species: Mus musculus
Database: RegNetwork

Targets (1):
Nrip1
